microRNA set: transforming growth factor beta complex (GO:0099126)
Species: Rattus norvegicus
Database: miEAA, GO Annotations indirect mature

microRNAs (1):
rno-miR-200a-3p
